Organism: Homo sapiens
Source: DSigDB
Evidence: Therapeutic Target Database

Inhibitor (4):
- AVPR2 (arginine vasopressin receptor 2)
- AVPR1A (arginine vasopressin receptor 1A)
- AVPR1B (arginine vasopressin receptor 1B)
- OXTR (oxytocin receptor)

Compound: CHEMBL221485
